GO term: pancreatic PP cell fate commitment
Species: Mus musculus
Database: Gene Ontology annotations
Description: The commitment of a cell to a pancreatic PP cell fate and its capacity to differentiate into a pancreatic PP cell. A pancreatic polypeptide-producing cell is a cell in the pancreas that produces pancreatic polypeptide.
Identifier: GO:0003329
Parent terms: is a epithelial cell fate commitment; part of pancreatic PP cell differentiation
Aspect: biological process
Evidence codes: IGI genetic interaction

Genes annotated directly (2):
- Neurod1 (neurogenic differentiation 1): acts upstream of or within, IGI with Nkx2-2 (occurs in pancreas; results in commitment to PP cell) PMID:17988662
- Nkx2-2 (NK2 homeobox 2): acts upstream of or within, IGI with Neurod1 (occurs in pancreas; results in commitment to PP cell) PMID:17988662
